# YBX1 (Y-box binding protein 1)

Organism: Homo sapiens
Source: ChEA3 tissue library, ovary
Content: genes co-expressed with the factor in samples of this tissue

Co-expressed genes (300):
SERBP1, NPM1, KIF2C, RPL11, RPL6, TPX2, SRSF1, PPP2CA, SSRP1, CCT5, TRIP13, SF3A3, PPIA, FOXM1, SAE1, KIF20A, HNRNPC, HDGF, RP11-73M18.2, MCM10, MRPL37, TPM3, HNRNPAB, FAF1, TUBA1B,
ATP1B3, EBNA1BP2, NDC1, TEX261, CCT4, CCT2, CDC25A, VDAC1, RP13-685P2.7, ZWINT, CCNA2, PPIH, DHFR, C1QBP, AURKA, RAN, SPAG5, HSPD1, SMARCD1, PA2G4, CDC20, TARS1, PDSS1, SENP3, CDCA8,
XRCC6, DDX1, OLA1, TUBB, BTF3, TUBA1C, FEN1, TMEM69, KARS1, NUDT5, EEF1A1, PRMT5, RPL19, MAPKAP1, HJURP, RRM2, CDC25C, CCNB1, NRDC, METAP2, RACGAP1, EIF2S2, RPA1, EIF5A, HNRNPUL1,
COPS3, MRPS27, TSR1, TAF5, SCRN1, DCUN1D5, PIP5K1A, PSMD2, PRC1, NOL7, SNX12, TFDP1, KPNA2, ARPC2, CENPN, CDV3, KPNB1, NIPA2, HNRNPR, IMMT, PFDN6, PFN1, SUPT16H, HMGN1, CCT8,
CS, SNRPA, POLDIP2, SLC25A3, NAP1L1, ZNF367, WDR5, RPS17, C5orf34, SKA2, CDC6, SRP68, RARS1, UBE2T, SLC35G1, AK2, NUSAP1, NASP, ATP5F1B, HSPA9, HNRNPA2B1, EIF3J, CCT7, RFC4, MRFAP1,
STIP1, CHAC2, CENPH, NME1, DDX46, YKT6, DPM1, HNRNPL, DEPDC1, SRSF9, PPM1G, MRTO4, LMNB1, NEMP1, DTL, MTA2, CDCA5, MYCBP, GINS2, RPL23AP42, PDCD2, VTI1B, TCP1, UTP18, MFF,
HSPA4, BUB1B, EIF5, KHDRBS1, HNRNPA1, CDK1, FUBP3, KIF4A, RRP36, MGME1, RAD51, HSPA8, DDX21, RP11-15K19.2, GEMIN5, SMG8, ERCC6L, WDCP, MRPL9, LRRC59, HNRNPDL, PTBP1, BOD1, ENTR1, PRPS1P2,
WDR77, PSMB7, RPL26, PABPC4, SLC35B2, POLR1E, RPL12, MRPL16, AP3M1, CDC27, XRCC5, SFXN1, TRIR, CDCA2, RP11-408P14.1, IPO7, DDX56, KIF11, AKIRIN1, DLGAP5, SLBP, SHCBP1, STRAP, UBE2C, MSH2,
USP10, PRDX1, HADHA, SSB, PRPS1, HNRNPH1, RPL7A, ADM5, BLM, CDKN3, CSE1L, NSA2, CDK2, KNSTRN, DENR, DNAJC8, CSTF2, PNP, PREP, FANCI, RAD23B, PSMD1, PPP2R5D, NUDC, NOL11,
PLD6, TDP1, GART, AFG3L2, CDCA4, PDE6D, GCSH, EEF1G, ETF1, CEP55, CDC123, VDAC2, SNRPB, NUDT21, NUP37, PITHD1, EME1, RP11-562I5.2, RAB1B, MPDU1, UTP15, SNRNP48, PSMC3IP, ZFP91, TFG,
MRPL35, RPL22, PPP1CC, ENOPH1, RAB5IF, CCNB2, ARCN1, MCMBP, SEC61A1, FXR2, RUVBL2, GDAP1, UBQLN1, RP11-55J15.2, PRIM2, CAPRIN1, WBP11, TPD52L2, SIGMAR1, CCDC137, RP11-673C5.1, CCDC112, NCAPG, MIS18A, ABCE1,
AC021106.1, OVCA2, RP11-529F4.1, EMC8, IPO11, RRAS2, NLN, MSANTD3, RPS23, POLE2, RHEB, YWHAQ, YWHAB, CCDC43, GSPT1, DBIL5P, ATF4, SRP72, SPATA24, SUV39H2, RCC1, CTD-2010I16.1, DAZAP1, HNRNPD, CCDC28A-AS1
